Organism: Homo sapiens
Source: miEAA, miRTarBase mature

microRNAs (42):
- hsa-miR-106b-3p
- hsa-miR-1237-5p
- hsa-miR-1260b
- hsa-miR-1275
- hsa-miR-1908-5p
- hsa-miR-197-3p
- hsa-miR-3180
- hsa-miR-3180-3p
- hsa-miR-3196
- hsa-miR-3928-3p
- hsa-miR-4447
- hsa-miR-4472
- hsa-miR-4488
- hsa-miR-4525
- hsa-miR-4651
- hsa-miR-4665-5p
- hsa-miR-4697-5p
- hsa-miR-4723-5p
- hsa-miR-4787-5p
- hsa-miR-5010-5p
- hsa-miR-5698
- hsa-miR-608
- hsa-miR-625-5p
- hsa-miR-637
- hsa-miR-663a
- hsa-miR-6752-5p
- hsa-miR-6756-5p
- hsa-miR-6766-5p
- hsa-miR-6787-5p
- hsa-miR-6816-5p
- hsa-miR-6825-5p
- hsa-miR-6842-5p
- hsa-miR-6846-5p
- hsa-miR-6848-5p
- hsa-miR-6870-5p
- hsa-miR-7106-5p
- hsa-miR-7110-5p
- hsa-miR-7111-5p
- hsa-miR-765
- hsa-miR-766-5p
- hsa-miR-92a-2-5p
- hsa-miR-92a-3p

microRNA set: STMN3
